microRNA set: GALNT14
Species: Homo sapiens
Database: miEAA, miRTarBase mature

microRNAs (1):
- hsa-miR-125a-5p
